internalisation
Homo sapiens, Harmonizome dataset GeneRIF Biological Term Annotations

Set type: biological term
Association: gene-biological term associations from literature-supported statements describing functions of genes
Measurement: association by literature curation

Genes (14):
ROR2, LEP, F10, CD70, P2RX4, IL6, LTF, INSR, IL6ST, RAB5A, DEFB4A, CXCL16, CXADR, FSD1L
